Organism: Dictyostelium discoideum
Source: Gene Ontology annotations
Aspect: biological process
Evidence codes: IBA biological aspect of ancestor; ISS sequence or structural similarity

Genes annotated directly (1):
- cdc123 (cell division cycle protein 123): involved in, ISS; IBA

GO term: eukaryotic translation initiation factor 2 complex assembly
The aggregation, arrangement and bonding together of a set of components to form an eukaryotic translation initiation factor 2 complex.
Identifier: GO:1905143
Synonyms: eIF-2 assembly; eIF-2 formation; eIF2 assembly; eIF2 formation; eukaryotic translation initiation factor 2 complex formation
Parent terms: is a protein-containing complex assembly
